# Severe hereditary thrombophilia due to congenital protein C deficiency

Organism: Homo sapiens
Source: Orphanet rare diseases and associated genes

A rare inherited coagulation disorder characterized by deep venous thrombosis symptoms due to reduced synthesis and/or activity levels of protein C.

Associated genes (1):
- PROC (protein C, inactivator of coagulation factors Va and VIIIa): disease-causing germline mutation(s), PMID:23521084

Identifier: ORPHA:745
Parent terms: is a Rare hereditary thrombophilia
